Gene list: wounding
Species: Homo sapiens
Database: Harmonizome dataset GeneRIF Biological Term Annotations
Set type: biological term
Association: gene-biological term associations from literature-supported statements describing functions of genes
Measurement: association by literature curation

Genes (27):
- AKT1 (AKT serine/threonine kinase 1)
- CAMP (cathelicidin antimicrobial peptide)
- CASK (calcium/calmodulin dependent serine protein kinase)
- CTNND1 (catenin delta 1)
- DEFB103B (defensin beta 103B)
- DYSF (dysferlin)
- EGFR (epidermal growth factor receptor)
- FGF2 (fibroblast growth factor 2)
- FGFR2 (fibroblast growth factor receptor 2)
- FOXO1 (forkhead box O1)
- FRS2 (fibroblast growth factor receptor substrate 2)
- GJA1 (gap junction protein alpha 1)
- ITGA6 (integrin subunit alpha 6)
- ITGB3 (integrin subunit beta 3)
- LAMA5 (laminin subunit alpha 5)
- LPA (lipoprotein(a))
- MAPK14 (mitogen-activated protein kinase 14)
- NFKBIA (NFKB inhibitor alpha)
- RIPK2 (receptor interacting serine/threonine kinase 2)
- ROCK1 (Rho associated coiled-coil containing protein kinase 1)
- ROCK2 (Rho associated coiled-coil containing protein kinase 2)
- SRC (SRC proto-oncogene, non-receptor tyrosine kinase)
- TFPI2 (tissue factor pathway inhibitor 2)
- TGFB1 (transforming growth factor beta 1)
- TLR3 (toll like receptor 3)
- TLR4 (toll like receptor 4)
- ZBTB33 (zinc finger and BTB domain containing 33)
